# Dementia

Organism: Homo sapiens
Source: Enrichr library PhenGenI Association 2021
Set type: genes mapped to variants associated with a trait
Resource: https://www.ncbi.nlm.nih.gov/gap/phegeni

Genes (34):
- SNAR-I (small NF90 (ILF3) associated RNA I)
- HLA-DRB5 (major histocompatibility complex, class II, DR beta 5)
- SMOX (spermine oxidase)
- GALNT7 (polypeptide N-acetylgalactosaminyltransferase 7)
- LNX1-AS2 (LNX1 antisense RNA 2)
- LINC01254 (long independently transcribed non-coding RNA 1254)
- GALNT2 (polypeptide N-acetylgalactosaminyltransferase 2)
- CNTN1 (contactin 1)
- ARMH4 (armadillo like helical domain containing 4)
- ZNF77 (zinc finger protein 77)
- MIR6731 (microRNA 6731)
- RPS12P10 (ribosomal protein S12 pseudogene 10)
- APCDD1 (APC down-regulated 1)
- PELI2 (pellino E3 ubiquitin protein ligase family member 2)
- LOC101930370
- SLCO3A1 (solute carrier organic anion transporter family member 3A1)
- NCK2 (NCK adaptor protein 2)
- LOC101929660
- NECTIN2 (nectin cell adhesion molecule 2)
- SPRY4 (sprouty RTK signaling antagonist 4)
- DYNC1I1 (dynein cytoplasmic 1 intermediate chain 1)
- ECRG4 (ECRG4 augurin precursor)
- CYP27C1 (cytochrome P450 family 27 subfamily C member 1)
- LINC00520 (long independently transcribed non-coding RNA 520)
- BIN1 (bridging integrator 1)
- MIR4425 (microRNA 4425)
- MIR101-2 (microRNA 101-2)
- OSTN (osteocrin)
- UBL5P1 (ubiquitin like 5 pseudogene 1)
- RPL21P44 (ribosomal protein L21 pseudogene 44)
- HLA-DRB9 (major histocompatibility complex, class II, DR beta 9 (pseudogene))
- OSBPL1A (oxysterol binding protein like 1A)
- ADSS2 (adenylosuccinate synthase 2)
- HNRNPA1P41 (heterogeneous nuclear ribonucleoprotein A1 pseudogene 41)
